Organism: Homo sapiens
Source: singleCellBase
Tissue: Breast

Markers, PMID 32790115 (1):
ESR1

Cell type: Luminal cells, Breast
Subtypes: Mature luminal epithelial cells
Papers: Stromal cell diversity associated with immune evasion in Human triple-negative breast cancer
